Organism: Homo sapiens
Source: Gene Ontology annotations
Aspect: biological process
Evidence codes: IEA electronic annotation; ISS sequence or structural similarity

Genes annotated directly (3):
- APLNR (apelin receptor): involved in, ISS; IEA
- BMPR1A (bone morphogenetic protein receptor type 1A): involved in, ISS; IEA
- TBX20 (T-box transcription factor 20): involved in, ISS; IEA

Further genes annotated to more specific terms (23):
- ACVR1 (activin A receptor type 1)
- ADAMTS19 (ADAM metallopeptidase with thrombospondin type 1 motif 19)
- AXIN2 (axin 2)
- BMP2 (bone morphogenetic protein 2)
- BMPR2 (bone morphogenetic protein receptor type 2)
- DCHS1 (dachsous cadherin-related 1)
- EFNA1 (ephrin A1)
- GATA4 (GATA binding protein 4)
- GJA5 (gap junction protein alpha 5)
- HEY1 (hes related family bHLH transcription factor with YRPW motif 1)
- HEY2 (hes related family bHLH transcription factor with YRPW motif 2)
- HEYL (hes related family bHLH transcription factor with YRPW motif like)
- MDM4 (MDM4 regulator of p53)
- NOTCH1 (notch receptor 1)
- OLFM1 (olfactomedin 1)
- SLIT3 (slit guidance ligand 3)
- SMAD4 (SMAD family member 4)
- SMAD6 (SMAD family member 6)
- SOX4 (SRY-box transcription factor 4)
- TGFB2 (transforming growth factor beta 2)
- TGFBR2 (transforming growth factor beta receptor 2)
- TWIST1 (twist family bHLH transcription factor 1)
- ZFPM1 (zinc finger protein, FOG family member 1)

GO term: atrioventricular valve development
The progression of the atrioventricular valve over time, from its formation to the mature structure.
Identifier: GO:0003171
Synonyms: AV valve development
Parent terms: is a heart valve development
Child terms with annotated genes: mitral valve development (13); tricuspid valve development (7); atrioventricular valve morphogenesis (23)
